FOXI2 (forkhead box I2)
Homo sapiens, ChEA3 tissue library, lymphatic

Content: genes co-expressed with the factor in samples of this tissue

Co-expressed genes (299):
RP11-274M17.2, RP1-169K13.3, MAGEB17, PFN1P9, CTD-2014N11.2, RP11-420K14.2, CALR3, ZBED1P1, OR8R1P, AC097359.2, OR2AE1, OR2A5, IFIT6P, PSAT1P2, CTD-2525I3.8, RP11-432I13.6, ZNF488, UGT1A12P, RP11-958J22.2, TCP10L2, MORF4L1P4, RP11-411B10.5, OR8V1P, FAM90A27P, ZAR1,
SRIP1, KCTD9P1, BEX4, RPL6P8, RP11-548K12.5, RP11-1033H12.3, MTND2P2, SEPTIN4, ETF1P3, IRF5P1, AC007204.3, LYPLA1P1, PAICSP5, LDHBP3, RP11-106D4.3, OR7E109P, TCEAL2, RP11-244N20.7, NDUFB10P1, OR56B3P, MOCS1P1, TSHB, EIF1P7, RP11-491H9.3, RP1-182O16.2,
TP53TG3E, HSPE1P16, AC096649.1, RCC2P4, SDHCP3, CSN3, CTB-47B8.1, RPS15AP9, RP11-172C16.5, CTD-3051L14.13, PGAM1P13, AARS1P1, MKRN4P, OR2W3, PRPS1P1, ARSDP1, GPRC5D, RP11-95M15.2, TPD52L3, CHCHD2P1, RAB28P2, GGTA1P, HNRNPDP1, CTD-2320J21.1, CTC-498M16.3,
CADM2, RPL23AP73, RP5-916O11.3, GMCL2, MEOX1, MTATP6P1, KCNH2, KRT27, RP11-497J7.1, RANP9, VWA5A, Z83313.1, ZMAT2, DUSP26, OR13C6P, TSPAN7, OR7E86P, SMARCE1, ZNF680P1, LRRC4B, SMTNL2, WFDC9, SPOP, RPS15AP32, RPEP2,
KRT8P36, SAP18, KAZALD1, RPL26P20, KB-1582A10.1, AL772307.1, PNRC2, FBLN5, MRFAP1, LGALS2, CH17-128G5.1, CIR1P3, RP11-113A11.3, FOS, GAP43, FN3KRP, RPL12P41, TCEAL8, IFNGR1, HNRNPH2, MADCAM1, C20orf202, WBP1LP11, FRZB, CRABP1,
RP11-54J7.2, FLOT1, RP11-162D9.1, HNMT, RP5-1052I5.2, EN1, CLC, C11orf58, CTSO, IL1R1, GATA1, GP9, RP11-446H18.1, OPCML, CCL14, AP000344.4, GFRA2, YR211F11.2, RP11-342M1.7, IGF2, CFAP126, CFDP1, ADCY5, RP11-307E17.11, SEMA6D,
AC017079.3, MT-ND1, NAGK, PGM5P4, TRIM6-TRIM34, TNFSF12-TNFSF13, CEBPE, RPL27, CREBL2, GYPB, CALCOCO1, KRTAP29-1, CPB1, SH3BGRL, RPL22, FCER1A, RNF146, CLIC2, SERPINI1, VTI1BP1, RPL17P46, TIFAB, ALG1L11P, SEPTIN7, RP11-272G22.2,
MSX2P1, KB-1247B1.1, GFRA3, LRIT2, TCF21, VTI1B, SPATA31E1, RP11-736N17.11, RP11-126M14.1, AQP12A, AHSP, SGCG, HAUS4P1, CCDC12, FAM216B, ADGRA2, SPTA1, AC136612.1, RP11-420K14.1, TERF1P2, CH17-13I23.1, HBE1, TRIM10, HBM, ZNF853,
LDOC1, GNAL, CXCL14, RPL21P41, MT-CYB, SAP30BP, ALAS2, OR1E2, RP11-451J24.1, TRIB2, GRIK3, AIF1, PRSS1, PFDN5, KEL, HBBP1, FMO11P, ANXA6, ANAPC13, CLEC3B, BCAM, NAP1L3, ITM2C, ARLN, DNAJC8P1,
MROH7-TTC4, RSPO1, HBA2, ELN, HMGCLL1, GYPA, HBA1, NFE2, ACTL9, CDC26, NSA2, RP11-342F21.1, MT-ND2, ZNF75BP, CCL13, OR52T1P, ACTG1P1, AQP12B, TAF15, CTD-3187F8.7, RP1-49C23.1, HEMGN, LRRC3B, REG3G, TMEM252,
CTB-102L5.4, RP11-88E18.1, CHURC1, OR4A19P, HBG2, OR4A4P, TMSB4X, CTRB2, CTRB1, LTBP4, AC104389.1, KCNC1, INS, CPA1, ZNF92P1Y, CPA2, CELA3A, DDX18P6, CEL, MTHFD2P4, KIF25, EPHA8, SYCN, CLPS, RP5-891H21.5,
PNLIPRP2, ADH5, PCNP, GUCY1B1, KRTAP5-5, MATN2, GP2, MORF4L1, PLA2G1B, MTCYBP28, KRCC1, RP11-164A6.1, CXCL12, CHGA, EPB42, MYL3, GCG, NKX2-5, COL23A1, BPGM, RBPJL, ARRDC4, RAB13, CCL26
